# TG(20:3(5Z,8Z,11Z)/20:5(5Z,8Z,11Z,14Z,17Z)/22:5(4Z,7Z,10Z,13Z,16Z))

Organism: Homo sapiens
Source: Harmonizome dataset HMDB Metabolites of Enzymes
Set type: metabolite
Association: protein-metabolite associations by manual literature curation
Measurement: association by literature curation

Genes (34):
- APOA1 (apolipoprotein A1)
- APOA4 (apolipoprotein A4)
- APOA5 (apolipoprotein A5)
- APOB (apolipoprotein B)
- APOC3 (apolipoprotein C3)
- APOE (apolipoprotein E)
- CD36 (CD36 molecule (CD36 blood group))
- CEL (carboxyl ester lipase)
- CES1 (carboxylesterase 1)
- CETP (cholesteryl ester transfer protein)
- CPT1A (carnitine palmitoyltransferase 1A)
- CPT1B (carnitine palmitoyltransferase 1B)
- CPT2 (carnitine palmitoyltransferase 2)
- DGAT1 (diacylglycerol O-acyltransferase 1)
- DGAT2 (diacylglycerol O-acyltransferase 2)
- LIPA (lipase A, lysosomal acid type)
- LIPC (lipase C, hepatic type)
- LIPE (lipase E, hormone sensitive type)
- LIPF (lipase F, gastric type)
- LIPG (lipase G, endothelial type)
- LPL (lipoprotein lipase)
- MGLL (monoglyceride lipase)
- MOGAT1 (monoacylglycerol O-acyltransferase 1)
- MOGAT2 (monoacylglycerol O-acyltransferase 2)
- MOGAT3 (monoacylglycerol O-acyltransferase 3)
- MTTP (microsomal triglyceride transfer protein)
- P4HB (prolyl 4-hydroxylase subunit beta)
- PLB1 (phospholipase B1)
- PNLIP (pancreatic lipase)
- PNLIPRP1 (pancreatic lipase related protein 1)
- PNLIPRP2 (pancreatic lipase related protein 2 (gene/pseudogene))
- PNPLA3 (patatin like domain 3, 1-acylglycerol-3-phosphate O-acyltransferase)
- PNPLA4 (patatin like domain 4, phospholipase and triacylglycerol lipase)
- SLC27A1 (solute carrier family 27 member 1)

Link: http://www.hmdb.ca/metabolites/HMDB51347
